Organism: Caenorhabditis elegans
Source: WormEnrichr library GO Biological Process GeneRIF
Set type: genes linked to the term through PubMed papers that mention both

Genes (137):
- air-2 (Aurora/IPL1-related protein kinase 2)
- ani-1 (Anillin-like protein 1)
- aspm-1 (Calponin-homology (CH) domain-containing protein)
- bub-1 (Mitotic checkpoint serine/threonine-protein kinase bub-1)
- bub-3 (Mitotic checkpoint protein bub-3)
- capg-1 (Condensin complex subunit capg-1)
- cdc-25.3 (M-phase inducer phosphatase cdc-25.3)
- cdk-1 (Cyclin-dependent kinase 1)
- cdk-2 (Cyclin-dependent kinase 2;cyclin-dependent kinase)
- cep-1 (Transcription factor cep-1)
- chk-2 (Serine/threonine-protein kinase chk-2)
- cid-1 (4Fe-4S ferredoxin-type domain-containing protein)
- cls-1 (Protein CLASP-1)
- cls-2 (Protein CLASP-2;TOG domain-containing protein)
- cls-3 (Protein CLASP-3)
- coh-3 (Rad21/Rec8-like protein C-terminal eukaryotic domain-containing protein)
- coh-4 (Rad21/Rec8-like protein C-terminal eukaryotic domain-containing protein)
- com-1 (DNA endonuclease activator Ctp1 C-terminal domain-containing protein)
- cosa-1 (Cyclin N-terminal domain-containing protein)
- cpar-1 (Histone H3-like centromeric protein cpar-1)
- cpb-3 (Cytoplasmic polyadenylation element-binding protein 3)
- csn-5 (COP9 signalosome complex subunit 5)
- csr-1 (Piwi domain-containing protein)
- cul-2 (Cullin-2)
- cyb-1 (G2/mitotic-specific cyclin-B1)
- cyb-3 (G2/mitotic-specific cyclin-B3)
- cye-1 (G1/S-specific cyclin-E)
- daf-2 (Insulin-like receptor subunit beta;Protein kinase domain-containing protein;receptor protein-tyrosine kinase)
- dhc-1 (Dynein heavy chain, cytoplasmic)
- dhc-3 (Dynein Heavy Chain)
- dlc-1 (Dynein light chain 1, cytoplasmic)
- dpff-1 (Zinc finger protein dpff-1)
- dpy-26 (Condensin complex subunit dpy-26)
- dpy-27 (Chromosome condensation protein dpy-27)
- dpy-28 (Condensin complex subunit 1)
- egg-4 (Inactive protein-tyrosine phosphatase egg-4)
- egg-5 (Inactive protein-tyrosine phosphatase egg-5)
- egrh-1 (Early growth response factor homolog 1)
- emb-1 (Anaphase-promoting complex subunit emb-1)
- etc-1 (E3 ubiquitin-protein ligase etc-1)
- fbf-1 (Fem-3 mRNA-binding factor 1)
- fbf-2 (Fem-3 mRNA-binding factor 2)
- fcd-2 (FANCD2)
- fkb-6 (peptidylprolyl isomerase)
- fncm-1 (FANCM (Fanconi anemia complex component M) homolog)
- gck-3 (Germinal center kinase 3)
- gei-17 (E3 SUMO-protein ligase gei-17)
- gld-1 (Female germline-specific tumor suppressor gld-1)
- glp-1 (glp-1/Notch intracellular domain)
- gsp-1 (Serine/threonine-protein phosphatase PP1-alpha)
- gsp-2 (Serine/threonine-protein phosphatase PP1-beta)
- hcp-3 (Histone H3-like centromeric protein hcp-3)
- hcp-4 (HoloCentric chromosome binding Protein)
- helq-1 (Helicase POLQ-like)
- him-19 (FBD domain-containing protein)
- him-5 (High Incidence of Males (increased X chromosome loss))
- him-6 (RecQ-like DNA helicase blm-1)
- him-8 (C2H2-type domain-containing protein)
- his-3 (Histone H2A)
- hpl-2 (Chromobox protein homolog hpl-2)
- ife-2 (Eukaryotic translation initiation factor 4E-2)
- ify-1 (Securin-like protein)
- kin-18 (Serine/threonine-protein kinase SULU)
- klp-15 (Kinesin motor domain-containing protein)
- klp-16 (Kinesin motor domain-containing protein)
- klp-18 (Kinesin motor domain-containing protein)
- klp-19 (Kinesin-like protein klp-19)
- klp-7 (Kinesin-like protein)
- knl-2 (Kinetochore null protein 2)
- lab-1 (Long arms of the bivalent protein 1)
- lem-3 (Ankyrin repeat and LEM domain-containing protein 1 homolog)
- let-99 (Protein let-99)
- lin-41 (Protein lin-41)
- lin-53 (putative histone-binding protein lin-53)
- lst-1 (Lateral signaling target 1 protein)
- mdf-1 (uncharacterized protein)
- mdf-2 (HORMA domain-containing protein;Mitotic spindle assembly checkpoint protein MAD2A)
- mei-1 (Meiotic spindle formation protein mei-1)
- mei-2 (Meiotic spindle formation protein 2)
- mel-28 (Protein mel-28)
- memi-1 (MEiosis-to-MItosis transition associated)
- mes-4 (Histone-lysine N-methyltransferase mes-4)
- met-1 (Histone-lysine N-methyltransferase)
- met-2 (Histone-lysine N-methyltransferase met-2)
- mog-2 (putative U2 small nuclear ribonucleoprotein A')
- mpk-1 (Mitogen-activated protein kinase mpk-1)
- mre-11 (Double-strand break repair protein mre-11)
- mrg-1 (Mortality factor related protein 1)
- msh-4 (pseudo)
- msh-5 (MutS protein homolog 5)
- mus-81 (Crossover junction endonuclease MUS81)
- ndc-80 (Kinetochore protein ndc-80)
- nmy-2 (Myosin-11)
- npp-16 (Nuclear pore complex protein npp-16)
- npp-20 (Protein SEC13 homolog)
- oma-1 (CCCH-type zinc finger protein oma-1)
- oma-2 (CCCH-type zinc finger protein oma-2)
- ooc-5 (Torsin-like protein)
- pch-2 (Putative pachytene checkpoint protein 2)
- pgl-1 (Guanyl-specific ribonuclease pgl-1)
- plk-1 (Serine/threonine-protein kinase plk-1)
- plk-2 (Serine/threonine-protein kinase plk-2)
- ppfr-1 (Serine/threonine-protein phosphatase 4 regulatory subunit 1)
- pph-4.1 (Serine/threonine-protein phosphatase 4 catalytic subunit 1)
- pph-6 (Serine/threonine-protein phosphatase 6 catalytic subunit)
- prp-17 (Pre-mRNA-processing factor 17)
- puf-8 (PUM-HD domain-containing protein)
- rack-1 (Small ribosomal subunit protein RACK1)
- rtel-1 (Regulator of telomere elongation helicase 1 homolog)
- sacy-1 (RNA helicase)
- scc-3 (Cohesin subunit scc-3)
- sep-1 (Separin homolog sep-1)
- slx-1 (Structure-specific endonuclease subunit SLX1 homolog)
- smc-3 (Structural maintenance of chromosomes protein 3)
- smc-5 (Structural maintenance of chromosomes protein 5)
- smc-6 (Structural maintenance of chromosomes protein 6 homolog smc-6)
- smcl-1 (Structural maintenance of chromosomes-like protein 1)
- spd-1 (Protein regulator of cytokinesis 1)
- spd-3 (Spindle defective protein 3)
- spr-5 (Lysine-specific histone demethylase 1)
- sun-1 (Sun domain-containing protein 1)
- sygl-1 (Ecdysone-induced protein 74EF)
- syp-1 (uncharacterized protein)
- syp-2 (Biogenesis of lysosome-related organelles complex 1 subunit 1)
- syp-3 (Synaptonemal complex protein 3)
- syp-4 (Synaptonemal complex protein 4)
- tcc-1 (Ribosome-binding protein 1)
- teg-1 (GYF domain-containing protein)
- thoc-2 (THO complex subunit 2)
- top-2 (DNA topoisomerase 2 top-2)
- trd-1 (Tetratricopeptide repeat-containing protein trd-1)
- uaf-1 (Splicing factor U2AF 65 kDa subunit)
- ubc-18 (Ubiquitin-conjugating enzyme E2 ubc-18)
- wapl-1 (WAPL domain-containing protein;Wings apart-like protein homolog 1)
- wrm-1 (Armadillo repeat-containing protein wrm-1)
- zhp-3 (Zip homologous protein 3)
- zyg-1 (putative serine/threonine-protein kinase zyg-1)

Set: meiosis I (GO:0007127)
